GO term: cell-substrate adhesion
Species: Candida albicans SC5314
Database: Gene Ontology annotations
Description: The attachment of a cell to the underlying substrate via adhesion molecules.
Identifier: GO:0031589
Parent terms: is a cell adhesion
Child terms with annotated genes: cell-matrix adhesion (5); cell-abiotic substrate adhesion (13); cell adhesion involved in biofilm formation (31)
Aspect: biological process
Evidence codes: IDA direct assay; IMP mutant phenotype

Genes annotated directly (9):
- EFG1 (KilA-N domain-containing central transcriptional regulator EFG1): acts upstream of or within, IMP PMID:16487333
- IFF4 (Iff4p): acts upstream of or within, IMP PMID:19347602; IMP PMID:17481864; IMP PMID:18178776
- INT1 (Int1p): acts upstream of or within, IMP PMID:9478896
- MP65 (putative family 17 glucosidase): acts upstream of or within, IMP PMID:17217426
- PHR1 (Phr1p): acts upstream of or within, IMP PMID:20430812
- PMT1 (dolichyl-phosphate-mannose-protein mannosyltransferase): acts upstream of or within, IMP PMID:9694829
- SSU81 (osmosensor): acts upstream of or within, IMP PMID:39397919
- STE2 (alpha-factor pheromone receptor): acts upstream of or within, IMP PMID:19170873
- XOG1 (glucan 1,3-beta-glucosidase): acts upstream of or within, IDA PMID:21713010

Further genes annotated to more specific terms (41):
- AAH1 (adenine deaminase)
- ACE2 (DNA-binding transcription factor)
- ADA2 (chromatin-binding transcription regulator)
- AHR1 (Zn(II)2Cys6 transcription factor AHR1)
- ALS1 (adhesin factor ALS1)
- ALS2 (Als2p)
- ALS3 (adhesin ALS3)
- ALS4 (Als4p)
- ALS5 (Als5p)
- ALS6 (Als6p)
- ALS7 (Als7p)
- ALS9 (flocculin)
- BCR1 (transcription factor BCR1)
- CAALFM_C302870CA (uncharacterized protein)
- CAALFM_C402260CA (putative methyltransferase)
- CAALFM_C407140WA (uncharacterized protein)
- CAALFM_C602420WA (phosphatidylglycerol phospholipase)
- CSH1 (Csh1p)
- CUP5 (H(+)-transporting V0 sector ATPase subunit c)
- CYR1 (adenylate cyclase)
- DEF1 (Def1p)
- DSE1 (Dse1p)
- GPD1 (glycerol-3-phosphate dehydrogenase (NAD(+)))
- HAP2 (Hap2p)
- HAP31 (Hap31p)
- HAP5 (Hap5p)
- HWP1 (adhesin factor HWP1)
- MNT1 (alpha-1,2-mannosyltransferase KTR1)
- MNT2 (alpha-1,2-mannosyltransferase KRE2)
- NPT1 (nicotinate phosphoribosyltransferase)
- PDE2 (3',5'-cyclic-nucleotide phosphodiesterase)
- PGA1 (Pga1p)
- RAS1 (Ras family GTPase)
- RBT5 (Rbt5p)
- RHR2 (glycerol-1-phosphatase)
- SFP1 (zinc-coordinating transcription factor)
- SPF1 (ion-transporting P-type ATPase)
- TDH3 (glyceraldehyde-3-phosphate dehydrogenase (phosphorylating))
- TPK2 (cAMP-dependent protein kinase catalytic subunit)
- VMA11 (H(+)-transporting V0 sector ATPase subunit c')
- VMA4 (H(+)-transporting V1 sector ATPase subunit E)
